TG(22:2(13Z,16Z)/22:5(7Z,10Z,13Z,16Z,19Z)/22:4(7Z,10Z,13Z,16Z))
Homo sapiens, Harmonizome dataset HMDB Metabolites of Enzymes

Link: http://www.hmdb.ca/metabolites/HMDB54612
Set type: metabolite
Association: protein-metabolite associations by manual literature curation
Measurement: association by literature curation

Genes (34):
- APOA1 (apolipoprotein A1)
- APOA4 (apolipoprotein A4)
- APOA5 (apolipoprotein A5)
- APOB (apolipoprotein B)
- APOC3 (apolipoprotein C3)
- APOE (apolipoprotein E)
- CD36 (CD36 molecule (CD36 blood group))
- CEL (carboxyl ester lipase)
- CES1 (carboxylesterase 1)
- CETP (cholesteryl ester transfer protein)
- CPT1A (carnitine palmitoyltransferase 1A)
- CPT1B (carnitine palmitoyltransferase 1B)
- CPT2 (carnitine palmitoyltransferase 2)
- DGAT1 (diacylglycerol O-acyltransferase 1)
- DGAT2 (diacylglycerol O-acyltransferase 2)
- LIPA (lipase A, lysosomal acid type)
- LIPC (lipase C, hepatic type)
- LIPE (lipase E, hormone sensitive type)
- LIPF (lipase F, gastric type)
- LIPG (lipase G, endothelial type)
- LPL (lipoprotein lipase)
- MGLL (monoglyceride lipase)
- MOGAT1 (monoacylglycerol O-acyltransferase 1)
- MOGAT2 (monoacylglycerol O-acyltransferase 2)
- MOGAT3 (monoacylglycerol O-acyltransferase 3)
- MTTP (microsomal triglyceride transfer protein)
- P4HB (prolyl 4-hydroxylase subunit beta)
- PLB1 (phospholipase B1)
- PNLIP (pancreatic lipase)
- PNLIPRP1 (pancreatic lipase related protein 1)
- PNLIPRP2 (pancreatic lipase related protein 2 (gene/pseudogene))
- PNPLA3 (patatin like domain 3, 1-acylglycerol-3-phosphate O-acyltransferase)
- PNPLA4 (patatin like domain 4, phospholipase and triacylglycerol lipase)
- SLC27A1 (solute carrier family 27 member 1)
